IGDCC3 (Homo sapiens): relations recorded in MSigDB transcription factor motif sets

IGDCC3 has its expression controlled by HNF1A; LEF1; PAX5; REL; RELA; TCF4.